abnormal retinal pigmented epithelium
Xenopus tropicalis, Xenbase phenotype annotations

Abnormality of retinal pigmented epithelium.

Identifier: XPO:0100607
Synonyms: abnormality of retinal pigmented epithelium

Genes whose perturbation gives this phenotype (1):
- hps6 (HPS6, biogenesis of lysosomal organelles complex 2 subunit 3): TALEN PMID:27595926
